Organism: Mus musculus
Source: Mouse Genome Informatics, Mammalian Phenotype annotations of single-gene genotypes

Genes whose perturbation gives this phenotype (1):
- Col4a1 (collagen, type IV, alpha 1): Col4a1<deltaex40>/Col4a1<+> PMID:21625620

Phenotype: delaminated cerebral cortex
splitting of the layers of the grey cellular mantle covering the surface of the brain
Identifier: MP:0000791
Synonyms: delaminated neocortex
Parent terms: is a abnormal cerebral cortex lamination
